methyl/ethyl malonyl-CoA decarboxylase activity
Mus musculus, Gene Ontology annotations

Catalysis of the reaction: (S)-methylmalonyl-CoA + H+ = CO2 + propanoyl-CoA or (2S)-ethylmalonyl-CoA + H+ = butanoyl-CoA + CO2.

Identifier: GO:0004492
Parent terms: is a carboxy-lyase activity
Aspect: molecular function
Evidence codes: EXP inferred from experiment; IEA electronic annotation; ISO sequence orthology

Genes annotated directly (1):
- Echdc1 (enoyl Coenzyme A hydratase domain containing 1): enables, EXP PMID:22016388; IEA; ISO
